glutamate synthase (ferredoxin) activity
Arabidopsis thaliana, Gene Ontology annotations

Catalysis of the reaction: 2 L-glutamate + 2 oxidized ferredoxin = L-glutamine + 2-oxoglutarate + 2 reduced ferredoxin + 2 H+. This is a two-step reaction: (a) L-glutamate + NH4+ = L-glutamine + H2O, (b) L-glutamate + 2 oxidized ferredoxin + H2O = NH4+ + 2-oxoglutarate + 2 reduced ferredoxin + 2 H+.

Identifier: GO:0016041
Parent terms: is a glutamate synthase activity; is a oxidoreductase activity, acting on the CH-NH2 group of donors, iron-sulfur protein as acceptor
Aspect: molecular function
Evidence codes: IDA direct assay; IEA electronic annotation; ISS sequence or structural similarity

Genes annotated directly (2):
- GLU1 (glutamate synthase 1): enables, IDA PMID:19223513; IEA; ISS PMID:9596633
- GLU2 (glutamate synthase 2): enables, IEA; ISS PMID:9596633
